Organism: Homo sapiens
Source: Harmonizome dataset ENCODE Transcription Factor Binding Site Profiles (part 1 of 3)
Set type: transcription factor binding site profile
Association: gene-transcription factor binding site profile associations by binding of transcription factor near transcription start site of gene in cell line
Measurement: transcription factor DNA-binding by ChIP-seq

Genes (6299):
RASGEF1B, KIAA1671, TSACC, TEDC1, TEX22, INTS15, HYKK, BNIP1, SLC9B2, ZCCHC8, PLS1, SOCS3, ZNF613, MIR3913-2, DEF8, LOC374443, LCE1F, TRMT112, EPOR, HOXA5, FLJ42351, GRWD1, GPR108, CORIN, ILF3,
GMPR, RPAP2, HIVEP3, CBLN2, MIR4505, LGALSL, TNNT3, SPINK2, BCL11B, TTPAL, ZEB1-AS1, ZNF491, ATPAF2, GALT, ZNF747, ZC3H7A, SMARCC2, TFAM, SPG7, SLC38A8, ZNF814, GSG1L, ZNF185, MTIF3, TEF,
IL12B, HIF1AN, ZNF674, DRC8, AXIN2, STK32B, ZNF566, TAGLN, ACE, INSL6, NFE2, PFN2, TNS1, DNPEP, H2AC25, AIRIM, MIR21, PCDHB10, H3C7, PPFIA1, MIR532, LOC100505978, ITGA8, HNRNPK, IFI35,
USP42, WNT2B, CHRNE, MIR3663, GPR37L1, MESTIT1, GCH1, PABPC4, FAM78B, REL, AXIN1, RASGEF1C, RRM2, CTSA, PDIA3P1, MIR4436A, INSM1, TMEM63A, MIR33B, L3MBTL1, GSDMB, RBL1, TPTE2P6, PRKCH, GLRA3,
EPB42, VWCE, INKA1, GNAS-AS1, JARID2, SURF2, TMEM145, MYOG, NSMCE4A, TOMM34, MIR4709, IER3, EML6, FLT3LG, G3BP1, TMEM74B, FUNDC1, CHD1L, DNAJC15, MYO15B, TNFAIP8L2-SCNM1, TESC, SNRNP35, CTCFL, SPATA31E1,
HAPLN1, SPRR2A, ZFAND4, MIR4739, GATAD2A, METTL8, NDUFA6, ZFYVE1, SNHG5, ACBD6, PLEKHG4, CDK8, SYTL2, LARP1B, ZMYND8, NDUFAB1, ARHGEF16, CD164, ELL2, TYW1B, CD274, ZNF383, ELMO3, MBLAC2, FSCB,
ESAM, TAMM41, BMF, XDH, MIR670, CYP26A1, BMPR1A, CPT1C, TMPO, NAGK, NRARP, NOG, PGAM1, PRKCE, TGOLN2, CGNL1, NBEA, DCC, RNPEP, MAFG, LOC150776, RBM12B, GPR156, TBL2, CNOT8,
GPHN, MRPS12, ANKRD46, DUSP2, DNLZ, SLC26A5, SSMEM1, UBE2E3, TRIM8, ZNF589, OXT, MIR30C1, PCDHA11, CLN3, LOC729609, TSPAN16, ALKBH1, SETBP1, ZNF568, ALG10B, MPZL2, MEST, PLXNA4, RGCC, TK2,
ORC4, HOMEZ, COL6A4P1, MIR4513, FHIP1A, HADHA, SERTAD1, ATXN7L3, PCDHGA10, FAF2, AHSA1, ZNF256, ARTN, UBFD1, RAB43, TRPT1, OAT, LDAF1, ACTRT3, CENPH, NPRL2, MIR1245A, UQCC2, PLK1, GRIA4,
MRPS18C, KCNK6, KRT82, MOAP1, ACSF2, NOP53, CCNT2, IL27, FGF16, PES1, COBL, TNFRSF9, CR2, COBLL1, MAFG-AS1, STRA13, FAM131C, BPTF, DDAH2, PSMB8, DTL, MRPL38, FRMD6-AS1, CLDN9, LOC100134368,
TP53I3, PARP16, GLRA1, FGD6, PIK3R2, RPL10A, SNORD54, AJUBA, FSD2, DCBLD1, MIR200C, TEN1, ORC2, VEZF1, RAB3IP, COL13A1, UTP6, MIR3613, PFKL, NRTN, MIR484, RNF123, B3GAT2, ANKRD19P, FAM177B,
C3orf18, LOC284632, LARP6, HES5, RASGRP1, RBM15B, RNU4ATAC, RPP30, ADRA1B, WNT9A, OTOP2, FANK1, SRSF9, KIF12, ZNF638, SLF1, RSF1, PPP6R2, CLTB, SLC22A25, MIR770, LSS, ADAMTSL2, ARPP19, NR2C1,
OC90, NRG2, RCOR1, ZNF266, BRWD1, ZNF425, COQ6, SACK1H, ZNF737, STX8, PDE11A, PC, PPP2CA, CPS1-IT1, ALG3, ALDH1A2, RPS5, LOC81691, TMEM42, PGPEP1, TP53BP2, PPARD, MIR3678, MIR611, RHOT1,
MOV10, EEF2K, VPS35, LOC284837, NUDT8, PPP2R5E, ZNF791, SIRT4, LINC00273, LANCL2, TMEM185A, PPP1R42, PRDM7, MTMR9, SPEG, YBX2, DHRS4L1, CDS1, CDC27, RBM17, PTP4A2, ATP6V0D1, CEP120, NT5C1A, ZNF763,
NDUFAF6, HPCA, ADSL, JADE2, CIMIP2C, FAM161A, RHEBL1, FRAT1, NCAPD2, CDC26, CAB39, TCAF2, H1-10, CT45A6, SORL1, ACBD4, SARS2, PRPH, FSBP, PLEKHB2, MYCL, NAA50, C17orf58, KLKP1, NTRK3,
SRCIN1, NUSAP1, ZDHHC6, TCAM1P, MAN2C1, CCDC38, KCNK13, ITGA6, PGRMC2, CHST11, BTBD1, SLC44A1, APOL5, CIAO3, SEC22C, CHPT1, VPS35L, KRTAP5-8, TRIM47, SNX11, RDH5, LOC100130987, MAT2B, OMP, ZSCAN10,
FBXO17, SUOX, ING5, TWF1, CABP1, ZNF593, C1RL, CD276, YARS2, LRRC10, APBA3, AKAP5, ZNF668, SLC38A11, PCDHB6, MITD1, BPIFA2, ARAF, MIR3185, COG1, PIGN, TNNI2, CRB2, BASP1, SUMO2,
FGF8, HS3ST3B1, RNF43, SYS1, CCPG1, ZNF765, OCIAD2, CFAP20, PPP1R14D, TMEM272, CTHRC1, ELOF1, MIR3189, MARK2P9, COX11, LOC389332, AUP1, OSBPL7, PYCR3, PIK3AP1, ILF2, AHCY, PRPF6, NEMF, POLR2H,
GMFB, UQCC6, ZNF576, RPS6KA5, FBXO4, H19, DKK2, CEACAM1, ZNF620, MIR520C, FAM66B, LOC391322, MARVELD2, LIN7B, KHDC4, WAC, ARRDC3, CTNNA3, SNHG7, SYT7, CDS2, TM4SF18, PLPP3, PLPPR1, IRS4,
C5orf15, PDGFA, COX8C, CXADR, OTUD4, PDGFRL, CCL27, BLTP2, PER2, GIMAP5, FBXL8, KCNH1, CDK13, COL5A1, EHD4, PCDH7, VMO1, H2BC26, SCGB1C1, GALNT18, COPZ1, NCKIPSD, GAS2L1, NFIL3, ZNF783,
CENPN, TRIM14, MIR382, ANKRD13D, NGDN, STPG1, CCNB2, QPCT, SAP30, VTRNA1-2, IL9, ADRM1, LOC648987, VTA1, BLOC1S3, FNDC3A, RPL26L1, PCSK7, ARSB, SELENOT, CALB2, HIP1R, ACOT7, BRIP1, COL21A1,
MTFR1, ATP6V1A, SULT2B1, CCDC88A, LANCL3, GLA, C4orf36, MEAK7, GIPC1, SAV1, NADK2, INPP1, LOC283731, RIMS3, PLCB1, VNN3P, IKBKE, FAM47E-STBD1, CASP6, UBE2D4, KCNJ2, CRK, ZFP42, TFEB, SNORA64,
NADSYN1, HSCB, MIR4291, C1orf56, SLC23A3, SCN3A, ERBB4, SLC25A24, PTRHD1, NPTN, LRAT, TCFL5, NPNT, PCDHA10, ANKRD11, GYG1, CGB2, KCNK12, BGN, KIZ, TBC1D23, CD8A, NEURL1B, GPRASP2, AK9,
FAM204A, RPL11, SULT6B1, VAV2, OR2A25, NME9, MIR769, THAP2, ARL15, MIR3158-1, VMA22, HACL1, ITLN1, EFHD1, PCDHA13, ANTXR1, TCP11, MIR410, SMPDL3B, NPY2R, SBDSP1, NR2F2, MIR375, GABRB1, PRKCSH,
MIR449A, TMEM69, SYNE2, P3H4, LOC100128164, UQCC4, WDR87, RABL3, HBP1, COP1, E2F3, LCLAT1, ZBTB7B, TAF4, TBC1D2B, MIR1226, SLC22A4, PIK3R1, DSCAML1, PCDHB14, MIR4687, HEPACAM2, RNF146, TLR1, HMGN3,
WDR73, SLC14A2, ELAPOR2, EFNA4, SRRT, ABHD5, FAM174B, RAB5IF, ZNF473, PI4KB, TRIM24, C4orf46, PRDM5, TMCC2, CIZ1, CCDC144CP, TNPO1, TMEM53, PIGL, SAMD1, CXCR5, NOMO1, LRP4, ZNRF2, EPRS1,
ASNS, SLC6A4, DNAJC9, BIVM, TRAPPC8, WNT1, TFE3, GFI1, RPL15, DDX19B, NLRX1, CKS1B, C1RL-AS1, ALKBH5, TRPC7, UTP3, PPIL4, MIR4729, TM7SF3, LIN54, NGFR, CSNK1A1, PIGO, EPB41L4B, CDK5,
INSIG2, ZFP36L1, PRIM1, SP4, CPZ, COL5A2, MIR18A, RINL, GATAD1, STOML1, PLXND1, HMGN2, VTI1B, LOC728752, DDX42, MAML2, PPARGC1B, TBC1D14, PCGEM1, SLC9C1, SLC6A8, FKBP4, NKTR, IQCN, PGAP6,
PTPN1, TOM1L1, ZNF284, FUCA2, ADAMTS7, RASAL2, CAPZA2, STC2, MIR4738, KCNQ3, IDUA, KATNBL1, NFU1, SGSM2, KRTAP5-10, PABPC1, MACROD2, LINC01550, PRR23B, H4C2, CYTH3, FKBP7, INHBE, LOC729966, SETDB1,
NTPCR, SCO1, FUT8, CD22, CCDC171, FAM151B, ANKRD20A8P, LOC100288748, KLHL22, PSCA, INIP, E4F1, NR6A1, AFF1, EPHB3, RBM45, SPOCD1, HPGD, SORT1, LRFN2, STEAP1B, ARPC5L, SNORA24, NMRAL1, GTF3A,
HUNK, SEMA5A, MTSS1, WASF1, ACY1, C1QL4, TMEM38B, DNAH7, ZNHIT2, TMPRSS9, ADM, RIPOR3, EDN2, DLX2, LPAR2, FOXA1, BRWD1-AS1, IL7, SENP3, ADAM15, TRIL, ASAP3, THBS3, H3P6, FGF18,
YJU2, H2AX, TMEM116, UTP11, RBM24, METTL25, CYB561D1, MIR2861, CCT2, MARF1, FAM194C, CFAP206, VTI1A, AGAP1, MIR4652, PIP5K1C, AHNAK, IPO13, BLTP3A, CC2D2B, FADS1, MIR3131, MAPKBP1, SMARCD1, MYLK4,
PPFIBP2, HNF1A-AS1, HMCN1, MIR1915HG, LRRC59, PCBP2, SOX13, WDR74, EIF3J, RFPL3, PSG10P, MIR3158-2, SLC26A6, SNW1, TMEM258, ICA1L, BBS9, FAM222B, TAFA4, MST1, GSAP, SHBG, LOC730101, PDS5A, ETS2,
CCNE2, PRAC2, NRXN2, ISLR2, METTL17, WIPF3, SLC24A3, MYH7B, YTHDF1, YY1, MC1R, H3-3B, ATOSA, TMTC2, PLAUR, UGT1A5, TTC13, PPFIBP1, LINC00229, RAB5B, CFAP73, USP13, SIRT3, NFIB, TESMIN,
F2RL1, WNT7B, UBR1, PLEKHA7, ARSJ, PIM2, CASP7, RALA, TBC1D7, TMEM260, AOC2, SNORA13, B3GNT9, KPNA6, DTD2, CYB561, NAP1L1, PRMT9, DMKN, MSH3, SENP1, SPRYD4, MIR663B, PNISR, CCDC144BP,
UCKL1, POU5F2, RUBCN, SNX16, YWHAG, ELAVL3, MIR29A, RFK, QTRT1, CEP43, SYNJ2BP-COX16, PSG5, C9orf50, PPIH, MIR191, TFIP11, WDR82, TAF7, FANCC, TAF1B, FFAR1, TTC21B, FLJ45513, LYL1, APPL2,
CRPPA, ANKRD26, PRPF40B, CEP104, MCIDAS, FXYD7, ANKMY1, CAPSL, RSAD2, SPP1, ARID5A, ENTREP2, WSCD1, NRP1, ALG8, B3GNT2, SYNGAP1, DSTYK, DAZAP1, DRC12, POGLUT2, SLC30A5, SLC5A5, LTAP1, SAXO4,
CLCN3, EXD1, SPIRE1, CREB3, ATM, PRSS41, PYM1, MYCN, SPHK1, PAICS, UBE2G2, CFAP58, CYB5R4, TMEM141, UBR2, TMEM243, DBIL5P, WDR18, SACK1D, FSTL4, VPS13D, CEP70, LYSMD3, MIR1224, LRIF1,
GNAI1, TSC22D2, CDX1, LGALS3BP, MIR3911, IFT80, ABHD8, TMEM158, GYS1, RALGAPA1, ESM1, ZNF346, ADSS1, B3GNT7, CEACAM5, CATIP, CAPRIN2, RPAP3, CLDN1, SNORA44, N4BP3, MIR141, SEC14L5, PARS2, ZC3H12A,
DDX49, HLA-L, SLC46A2, ODAPH, PLXDC1, MIR759, NPC1, PRR13, LINC00242, FAM171A1, HOXC4, CCDC83, UBE2Z, GRID2, MLLT10P1, ACBD5, ZNF503, DUSP16, SNAI2, P3H1, PIGC, VPS36, FKBP8, KDM7A, IGSF22,
EPHX1, PRKAR1A, LOC148413, EPC2, DNAJB2, SMIM11, PROCA1, LOC93622, MAP7, PDXK, MIRLET7I, TRIM37, EIF5B, FREM2, MRPL11, NTSR1, NDUFB10, VCF1, NKD2, ARFGAP2, ECHDC2, ITGA1, MRPL10, SARAF, EIF3G,
GHR, ALS2CL, VCP, FAM217B, MIR3648-1, PLEKHG1, CYREN, C1orf115, ST6GALNAC2, SNORA74B, ATP5MC1, ACSM1, B4GALT7, ESPN, SP1, POU2F2, PPY, OCLN, CMTM3, CT62, SNORD15A, RPRM, WBP2, ADORA2B, STMN1,
ACOT13, HTR7P1, SEPTIN4, PROKR1, MIR485, NDUFAF4, LZIC, PCDHA6, MIR3917, APOM, SLITRK5, KCNH3, RIPK4, MAP3K13, SRD5A1, LCTL, CHCHD5, POMT1, TMEM169, C12orf71, CILK1, CFAP69, ANKRD10, ASCL2, TMEM106A,
TESK1, ARL5C, HEBP2, ZGRF1, ZNF786, PTK2, FAM161B, IARS1, EIF1AD, B3GALT6, NMRK1, SNRPD2, SLC43A2, RAB6A, TSPAN33, MACROD2-AS1, ANKRD13C, ABHD4, TSSK6, PCM1, EPHB1, RIMS1, KISS1R, MIR133B, MAF,
CAMLG, GTF2E1, ZDHHC18, EPHA4, MIDEAS, TMOD4, ATP9A, AGO2, CDC42EP1, SOCS2, ARHGEF40, ENDOG, FICD, GUSBP2, DHX36, TGM2, LHFPL7, MAFA, MANSC1, ARMH1, TTLL4, ANO9, CEP135, FOXM1, MIR630,
NRCAM, MEGF11, ZNF224, DUSP11, LRRC37A5P, SUDS3, TMEM179B, SPATA2, FTX, HSPA5, P2RY1, CENPS-CORT, RPP14, POLR1B, ZNF551, GADD45B, KIF13A, ZNF691, PRDM16, PCDH1, CREB5, ZBED3, NTAQ1, APOD, FIGLA,
NOD1, ITM2C, MLLT10, H2AC20, ARL5A, MCM3AP, PIGZ, SRRM4, USP43, ALDH1B1, HES1, SSX5, TMEM230, ATG7, MRAS, CYRIB, SHC1, EDAR, TPR, TPD52, LINC00475, SUSD6, PSMG4, RND3, TAF12,
RTL8A, RALGAPA2, TNS4, SOD3, DTWD2, LOC730668, PLA2G4F, CPEB3, HMGXB3, SMS, GAREM1, CD14, ZBTB11, LUZP2, NANS, C8orf76, GPATCH2, PXDN, FAF1, MIR4531, CUX1, ADAMTS1, POLR2I, CNNM4, TOMM20L,
LRIG2, ZNF490, TBPL1, ASB6, MORC2-AS1, TCERG1L, DSC2, RAB27A, MEF2D, ERLIN2, SLC25A5, SF3B2, MYO1B, BCS1L, PPP4R3B, NEURL4, AMDHD2, LOC100630918, SNTG1, TRIM13, DOCK8-AS1, CIAO1, CFLAR-AS1, GAL3ST4, MIR22,
PPP2CB, LIX1, HOXC6, FAABTP, RNF149, ZNF750, MELTF-AS1, TRAK2, SYNJ2, OR4D1, BCL11A, CCDC163, UMODL1-AS1, BCR, SPEF2, NRN1L, LCAT, MIR3124, MED17, CDC42SE2, MIR1306, UNC79, WDR5B, GPRASP1, HEXB,
COL1A1, NUDCD3, CIMIP5, SNORD124, STXBP4, LOC256880, BNIP3, HOXB5, PRRT4, CDC40, ACOX1, CYB561D2, ZNF134, MIR320B1, MGRN1, PCDHA5, PLRG1, VIM, MIR4643, RMRP, LOC646214, RP9, GKAP1, HIRA, UNC5CL,
PUM2, UNK, SEMA3F, MGC12916, SCARNA16, INPP5D, B3GALT4, THADA, PSMG3, EARS2, LSM4, CHST7, TFPI2, NMB, COX7B, NHSL1-AS1, MIR138-1, SPR, ETV1, HNRNPH1, H4C16, KIAA0040, CYC1, SUGT1P3, ZNF687,
MIR193A, SLC36A1, SRRM3, VPS4A, SIRT5, SECISBP2, STYK1, SLC61A1, CEMIP, LOC728084, MTFR1L, DDAH1, INSYN2B, HSD17B14, HASPIN, LMCD1, ARK2N, PRR12, MRPS34, CCNP, ASNSD1, ZNF449, PYY2, EXOSC8, WDR41,
CNTNAP4, PIEZO1, CASP10, TCEAL1, LOC286190, RTN4RL1, LGI4, GARIN2, ADAM32, ZC3HAV1, CNNM1, PRPS1, GEMIN2, SPDEF, SMPDL3A, PDE4A, TBC1D21, BCL2, EXOSC3, MIR4761, FANCM, ZNF772, SCGB2A1, TRIM29, CYTH4,
MIR3191, PPM1G, PVRIG, MIR143, TARS2, FBXO32, ARHGAP21, CREB1, CEBPE, ZNF829, AMIGO2, MAL2, PHLDA2, MPZL1, ZNF20, WIPF2, AGFG1, EPO, KCNJ6, PSG4, KCNH8, TRIP10, ATP5MC3, LPIN1, GRK5,
NTS, TMEM121, FAM201A, MAGED1, STK38, TRRAP, LOC100507250, CATSPERG, RPLP2, GFM2, HDAC10, S100A14, IDI1, TMEM192, LZTS2, TRIM46, ARHGAP17, FGF1, MIR126, ZNF114, LINC00469, ISY1, UST, FA2H, TMEM18,
SENP3-EIF4A1, RBPJL, C2CD4D, NDNF, COPS7B, SSNA1, SSTR5, SPAG4, AGMAT, MYO19, NEDD4L, ZNF594, TATDN1, SCGB2A2, TBC1D9B, CEMIP2, SGTA, PLAGL2, HERC5, GPR142, DHRS13, ARHGEF17, ARL6IP1, NSUN4, STPG2,
PNMT, CSPP1, COL23A1, TRIP6, SEMA6B, MIR19A, RSPH6A, AKR1B15, RPL36AL, OTUD1, TXNDC16, DRG2, ST6GAL1, ADGRG6, MARS1, LRP11, ALOXE3, PPP3R2, CCT3, AP3M2, PRKCD, MBP, L2HGDH, HRK, MORN4,
SLC14A1, SFN, RPP25, TCP11L2, LYPLAL1, RPP25L, RAPGEF3, POLR2D, CNOT6L, ZBED11, TELO2, TPH2, HCG25, TM2D3, ERCC4, MIR27A, BORCS5, TSPAN6, SF3A2, MAP3K1, ASF1B, GALNT2, SLC6A17, RBM8A, TSR1,
CCL8, MIR1324, HPCAL1, NIPAL1, MSX2, AANAT, CATSPERQ, RNF126, STK4, ALKBH8, UTP23, SDC1, RUBCNL, SPRY1, GGTA1P, ANGPTL5, RBM46, KRTAP10-4, TBCA, MIR935, DGCR6, RARS1, ALMS1, HMSD, FBXO38,
PENK, LIPT1, HAX1, BTN2A1, PFDN2, IRGM, RTP3, PPP1R3D, HSP90AB1, NDUFB11, MYO18A, CBL, ZBTB33, POLH, TRADD, PRR7, ABHD14A-ACY1, BSPRY, CDC42BPB, SPATS2, TPT1, BLOC1S5-TXNDC5, CHRNA1, BYSL, NOAZFP,
PGCKA1, MED14, SLC26A4, INE1, TUBGCP2, LOC100289561, BOLL, C2CD3, KDM2B, MYBBP1A, SNRNP200, EPPIN-WFDC6, LIF, ESR2, GATAD2B, MIR3939, MATK, GPATCH4, SYNJ2BP, MIR4783, TTLL1, CD300LG, ACTR1A, LRRTM3, SHROOM1,
SPAST, SLC35B4, TSC2, TEDDM1, MIR409, HAUS7, GDF5, SHISA9, MRPS28, WIPI2, KDM3B, METAP1, MIR541, UBXN1, RPS14, STAU2, EMC9, ABLIM3, OR7E91P, RBM10, NPY6RP, ABCA5, PCBD2, NOM1, ZFP36L2,
NCBP2, GUSBP4, ZMYM5, PLXNB3, GAD1, ANK3, MIR708, ITGA2, MIR1257, PNPLA7, LHX4, GTF2I, PRRT1, BICRA, ABCD2, RNF214, IL1RAPL2, TRAM1L1, TMEM51-AS1, KDELR1, MTMR9LP, IFFO1, TTC5, LOC100128076, ITGB4,
EEF1A2, XKR8, MT1IP, IL1RAPL1, ZNF485, PUDP, PRSS12, KLHL30, VEGFD, TMEM186, MBLAC1, TP53I11, MCC, SH3RF3, DUSP23, ULBP1, SNORA7A, MIR4678, PSG7, TRAF6, ZNF521, ANKRD20A5P, PRELID1, PAK6, TRIM4,
MLF2, GH2, ATXN1, LOC283335, ST6GALNAC5, SYNM, C8orf33, MIR4443, ZNF460, WSCD2, MAU2, BANP, TIGD6, NWD1, MIR4743, ELN, EHBP1L1, MPLKIP, TBC1D20, BCAP29, PDCD4, TDRD7, HTR3B, SNX15, DUSP28,
DECR2, HAS3, TMEM208, GUCY1B1, SLC22A8, CNPY1, CEBPA, TMEM95, SLC6A6, TUT7, ARGFX, SLC25A29, BCRP2, HSPH1, FANCI, BAD, MIR1237, H3-3A, KDM1B, MIR4777, RILP, PTBP3, MNMIP1, TACR1, CCDC7,
ZNF420, ADAP1, CA1, FUCA1, SDHC, IKBIP, SAMD15, SLC45A3, POU2AF3, LOX, CAND1, HGFAC, ZFP62, IL36R, ACBD7, LINC00486, C9orf163, GALK1, RCHY1, CRACDL, COCH, FMC1, RTCB, GTPBP8, PLEKHA3,
CHST13, KRT8, EIF5, FZD6, ONECUT2, SLC5A10, ZBTB42, EOLA2, POFUT2, DNAJC9-AS1, MIR142, NUGGC, PMS2, MIR301A, SEZ6L, RILPL1, TSPAN15, COLCA1, CNOT11, CENPS, HSDL1, SERPINE2, CLIP1, CTSL, CFAP410,
RBM47, NKAIN2, TP53I13, RBBP5, PLK3, HSD17B6, SCNN1A, MIR25, RAB11FIP3, KLRC4-KLRK1, NXPH1, RPL36, SORCS2, MIR521-1, SNRPD1, LRIG3, CDH1, CDC20B, RGS10, RANBP2, ZBBX, DIRAS2, ACTG1, CHEK2, CYB5D1,
FBXL7, JADE1, LHB, UNC13D, SFTPA2, SMIM29, DTX4, FES, SMIM8, MIR17HG, INSYN2A, BTG1, BTC, LMOD1, LINC00207, HCN3, GLTPD2, RNF39, GDAP1L1, ERI2, C5orf22, KCNN4, PADI6, KCNN2, CLTA,
ZNF696, BEND6, ABCF2, FAT4, ACHE, SLC11A2, MAP2K1, LINC01621, RPS19, PCDH8, TRIB1, MORF4L2, H2AZ2, PLCE1, LINC00240, PXDNL, WDR26, MAST1, SH2D3A, CRBN, CYFIP2, FNDC3B, RBIS, REX1BD, CYP27B1,
ROM1, TFAP2C, ZNF417, ALG1L1P, NUCB1, BAG5, CDC14B, C9orf40, YBEY, FAM225B, LOC100287042, STARD8, WWOX, SPRR1B, NRF1, SNAR-C4, RHOT2, TMOD3, CD55, IFT172, UTP18, CLN6, CALM2, OMA1, ERBB3,
MIR578, PRKCI, ZNF788P, SLITRK2, RGL2, ACP3, PRIMA1, ATP6V0E1, ELOVL2, DENND2C, BHMT, LAMC3, NEK8, LSM11, RTEL1, NAE1, DIRC3, MRPL39, FNDC8, TRPC4, TSPEAR, POLR1G, SCARNA20, LPCAT3, UBAP2L,
HM13, BCAS2, VPS33B, NETO2, SLC9A1, TLR5, FBXO48, MIR548A2, RASSF8, NAXD, LOC339803, C20orf203, OTUD3, ATP13A1, COG3, SGMS1, NFS1, ZNF787, PHETA2, SOD2, TTLL12, IFI6, UNC45A, ATG16L1, TMBIM6,
DPYSL3, COIL, C1QTNF1, SNORA61, ANKRD30BL, GINS2, SNORD34, UPK2, YKT6, ACCS, MAGEL2, MADD, CDKN2D, GREB1, CCDC90B, C19orf12, UQCRFS1, NPR1, TMEM114, NCEH1, USP7, EME2, PTTG1IP, ARMCX5, HNRNPD,
RAD52, LCN10, RAB11A, ATOH7, C8G, USP32, PLCL1, HBEGF, DHRS4, SPATA17, HDAC3, ATP5ME, GPX8, AGBL2, SFXN2, LINC00466, ATAD1, LINC01963, SLCO3A1, BCAP31, ZNF180, PCDHGA3, PLOD2, GDPD2, TACR3,
GLIS2, S1PR2, LAMA5, ARHGAP4, CEBPD, CTSO, TLN2, NDUFB9, NAP1L6P, CHUK, ATP5PF, GPR155, CCDC144NL, SLC2A4, FGF7, OLFML2B, ARL8B, MYL6B, CENPA, SH2B3, NES, TIPRL, STX11, PLEKHJ1, INAVA,
TSGA10, IDS, SDF4, SGO1, MIR615, CDIPT, CERK, CCDC59, TMEM170A, FLNA, FAM221A, ATAD2B, SPIDR, RAMP1, MIR4695, DNM1, PGM2L1, GON7, PCDHGB5, GCHFR, ZNF497, NAA40, PRPF40A, KIAA1328, CSTF3,
EPHB2, MIR449B, CPLANE1, ZBTB39, NUDT3, ECSIT, ESRRA, CHCHD10, ATL1, DLL3, SRSF3, SYBU, FAM220A, GOLIM4, RNASE1, PCP4, PFKP, DAD1, SWAP70, IRF2BPL, FGFBP2, COL22A1, CGB1, CCDC73, LOC100507373,
GGT7, MUCL3, PHC3, MTX1, HNRNPF, NFASC, FKBP11, ALKBH2, ARHGAP19, RPS26, CHMP5, NBL1, PAN2, RCOR3, CDCA8, SLC36A4, TBC1D8, CREM, PPIL3, NDUFV2, PAF1, RPL38, LOC642852, RAB5A, PSMD6,
ZFP91, CCNDBP1, SQLE, POLG2, FXYD3, SEC31B, ISG20, MIR145, GEMIN4, MIR4290, PAIP1, ACTL7B, IL13RA2, RAB39B, C1orf21, NDUFAF3, ANKRD50, CRY1, SPOCK1, EFEMP1, ANKRD20A4P, FZD8, EPB41L4A-AS1, MED12L, KAZALD1,
NAPA, MIR4273, CCR5, CCP110, GUCY2EP, DDX18, IFT22, ACP2, RPGR, TONSL, SIPA1L3, PLCB2, RGS6, TPGS1, RINT1, MRPS27, H6PD, YDJC, TRMO, NPY1R, PARD3, VASP, POLDIP3, HELZ2, GEM,
ATP5MC2, POFUT3, DMAC2, C5orf63, TNFRSF13C, LINC01588, PRKCZ, GOSR1, MOB3A, CACNA2D1, UBE2Q2P1, ACTR3B, COL9A2, LARP7, LINC02908, WDR70, TTF2, HTRA2, ITLN2, PKNOX2, GAL3ST3, PARP4, CCNI2, CASK, ZFTRAF1

Gene set: CTCF_MCF-7_hg19_9
